Organism: Homo sapiens
Source: Enrichr library DepMap WG CRISPR Screens Sanger CellLines 2019
Set type: genes whose CRISPR knockout reduces the fitness of a cancer cell line
Resource: https://depmap.org/

Genes (370):
ACIN1, ACTR3, ADA, ADAR, AGAP6, AKR7A3, ALDH9A1, ALOX5, ANKMY2, ANLN, AP1G1, ARFGEF1, ARHGAP21, ARHGAP24, ARID4B, ARPC3, ART3, ASCC3, ASCL2, ASTL, ATAD2, ATAD5, ATF2, ATOSA, ATP13A1,
ATP5F1B, ATP5F1C, ATP5PB, ATP5PD, ATP5PF, ATP5PO, ATP6V0D2, BAMBI, BANK1, BCAR1, BDP1, BGLAP, BIRC2, BIRC6, BMPR1A, BOD1L1, BRAF, BRD2, BRWD1, BTAF1, BTBD3, BTF3, BUD13, C12orf75, C6,
CADM4, CAMSAP2, CAPS2, CCDC174, CCDC82, CCIN, CCNB1, CCNE1, CCNYL1, CD86, CD8B, CDCA5, CDK12, CDK2, CELSR2, CENATAC, CENPT, CEP192, CEP70, CHCHD1, CHD6, CHRNE, CKAP2, CLINT1, CNOT9,
COQ2, COQ4, COX10, COX18, COXFA4, CPXCR1, CRLF3, CSK, CSTA, CTDNEP1, DCP2, DCTN4, DDX11, DDX17, DDX3X, DDX55, DEFB129, DENND5A, DGCR6, DIAPH2, DIAPH3, DNAJC11, DNAJC19, DNM1L, DRD5,
DROSHA, EBLN1, EIF1AY, EIF4G1, EIF4G2, ELK1, EMC3, EMC7, EMX2, EP400, EXOC1, EXOC2, EXOC7, EXTL3, FAAP20, FAM133B, FAM25A, FBXO11, FCGR1A, FKBP8, FMC1-LUC7L2, FSTL5, GDF1, GLE1, GLRX,
GMNN, GPR26, GPX4, H2AC12, H2AC19, H2AC7, H2BC12, H2BC5, HAPLN2, HDGFL2, HEXIM1, HGS, HMCN1, HOXA9, IFNW1, IGF1R, IGLON5, ILK, INTS12, INTS5, IPO7, ITGAV, ITGB1, KANSL1, KATNB1,
KCNJ9, KDM2A, KDM5B, KIF22, KLF5, KRT8, KXD1, LAGE3, LCE3D, LGI1, LIMS1, LMNA, LMNB1, LMO7DN, LOC101059918, LPCAT3, MAEA, MAGED4, MAP1LC3B, MARS2, MCL1, MCTS1, MED26, MIS18BP1, MIX23,
MIXL1, MMP8, MOB4, MOCS2, MORF4L2, MRPL10, MRPL17, MRPL23, MRPL24, MRPL30, MRPL37, MRPL39, MRPL41, MRPL43, MRPL46, MRPL51, MRPL57, MRPS18A, MRPS22, MRPS25, MRPS33, MRPS34, MRPS5, MSTO1, MTAP,
MTERF3, MTMR6, MTPAP, MYO1G, MYRF, NACA, NAIP, NCKAP1, NCKAP5L, NDUFA13, NDUFA6, NDUFB7, NDUFC2, NDUFS1, NDUFS2, NDUFS8, NECTIN4, NELFA, NFATC2IP, NFYA, NMI, NOTCH2NLA, NPHP3, NUDT16L1, NUMA1,
NUP58, NXF1, NXT1, OTUD5, OXA1L, PARL, PARP11, PCDHA8, PCM1, PDAP1, PDSS1, PEAR1, PFN1, PGAM1, PGGHG, PI4KA, PIK3AP1, PIK3C3, PIK3CA, PLA2G10, PLA2G4B, PNMA6A, POGZ, POLRMT, PPAN-P2RY11,
PPIL1, PPP1CA, PRAC1, PRG4, PRP4K, PRR7, PSMC5, PSMD8, PTK2, PTMA, PUM2, RAB1A, RAB1B, RAF1, RALGAPB, RANBP2, RAP1B, RAPGEF1, RBM10, RBM18, RBM33, RBP3, RFPL4A, RGPD2, RHOG,
RILP, RIPK3, RND1, RNF123, RNF168, ROMO1, RPGRIP1L, RTEL1, RTKN2, RWDD4, SANBR, SAP130, SCAF1, SCAF11, SCAF4, SCARF1, SCYL1, SCYL3, SFSWAP, SGO2, SHOC2, SKA3, SKP2, SLC25A41, SLC25A46,
SMARCA4, SNAP23, SNAPIN, SPANXA2, SRP72, SSX3, STK3, STRIP1, STX5, STXBP5L, SUGP2, SUGT1, TADA2A, TAF13, TAS2R46, TBCC, TCEAL3, TEFM, TFB2M, TIMM23, TNKS, TNS3, TRIM37, TRIM43, TRIR,
TTC19, TUBG2, TUFM, TVP23C-CDRT4, TXNRD1, UBA6, UBC, UBE2H, UBE2N, UBE2S, UBQLN4, UBR5, UFC1, UHRF2, UQCRQ, USP1, USP8, VCL, VCX2, VPS26A, VPS37A, VPS4A, VPS50, WBP1, WDR26,
WDR46, WDR48, WNT6, XCL1, XPOT, XRN1, YPEL5, YY1, ZDHHC5, ZMAT2, ZMAT5, ZNF26, ZNF431, ZNF443, ZNF501, ZNF705G, ZNF85, ZRSR2, ZSCAN20, ZZZ3

Gene set: RERF-GC-1B
